Organism: Xenopus tropicalis
Source: Gene Ontology annotations
Aspect: biological process
Evidence codes: IBA biological aspect of ancestor

Genes annotated directly (1):
- bcl11a (BCL11A, BAF complex component): involved in, IBA

GO term: negative regulation of dendrite development
Any process that stops, prevents, or reduces the frequency, rate or extent of dendrite development.
Identifier: GO:2000171
Parent terms: is a negative regulation of neuron projection development; is a regulation of dendrite development; is a negative regulation of developmental process
Regulates: negatively regulates dendrite development
